Organism: Caenorhabditis elegans
Source: WormBase anatomy annotations

Genes expressed here (22):
- cam-1 (Tyrosine-protein kinase receptor cam-1): WBPaper00003653
- cdh-3 (Cadherin-3): WBPaper00002636
- ceh-16 (Homeobox protein engrailed-like ceh-16): WBPaper00024903
- ceh-20 (Homeobox protein ceh-20): WBPaper00025016
- cki-1 (Cyclin-dependent kinase inhibitor 1): WBPaper00003201
- cnx-1 (Calnexin): WBPaper00056441
- cye-1 (G1/S-specific cyclin-E): WBPaper00005708
- daf-3 (Smad protein daf-3): WBPaper00002915
- dpy-19 (C-mannosyltransferase dpy-19): WBPaper00004437
- egl-18 (Putative transcription factor egl-18): WBPaper00042342
- hbl-1 (C2H2-type domain-containing protein;Hunchback-like protein): WBPaper00003392
- kcnl-2 (Calmodulin-binding domain-containing protein): WBPaper00044193
- lin-14 (Protein lin-14): WBPaper00001137; WBPaper00001468
- mab-5 (Homeobox protein mab-5): uncertain, WBPaper00001639
- nhr-168 (Nuclear Hormone Receptor family): WBPaper00005281
- nhr-25 (Nuclear hormone receptor family member nhr-25): WBPaper00004124
- peb-1 (FLYWCH-type zinc finger-containing protein peb-1): WBPaper00024643
- plx-1 (Sema domain-containing protein): WBPaper00005257
- pry-1 (Axin-like protein pry-1): WBPaper00005278
- scc-1 (Sister chromatid cohesion protein 1): WBPaper00005937
- sox-2 (HMG box domain-containing protein;Transcription factor sox-2): WBPaper00047042
- ztf-6 (Zinc finger protein ztf-6): WBPaper00053268

Structure: V5R
Seam hypodermal cell, postembryonic blast cell
Identifier: WBbt:0004876
Parent terms: is a seam cell; is a V cell
